Organism: Homo sapiens
Source: Enrichr library Reactome 2022
Set type: genes taking part in a curated pathway
Resource: https://reactome.org/download-data

Genes (42):
- ADCY1 (adenylate cyclase 1)
- ADCY2 (adenylate cyclase 2)
- ADCY4 (adenylate cyclase 4)
- ADCY5 (adenylate cyclase 5)
- ADCY6 (adenylate cyclase 6)
- ADCY7 (adenylate cyclase 7)
- ADCY8 (adenylate cyclase 8)
- ADCY9 (adenylate cyclase 9)
- AQP2 (aquaporin 2)
- AQP3 (aquaporin 3 (Gill blood group))
- AQP4 (aquaporin 4)
- AVPR2 (arginine vasopressin receptor 2)
- GNAS (GNAS complex locus)
- GNB1 (G protein subunit beta 1)
- GNB2 (G protein subunit beta 2)
- GNB3 (G protein subunit beta 3)
- GNB4 (G protein subunit beta 4)
- GNB5 (G protein subunit beta 5)
- GNG10 (G protein subunit gamma 10)
- GNG11 (G protein subunit gamma 11)
- GNG12 (G protein subunit gamma 12)
- GNG13 (G protein subunit gamma 13)
- GNG2 (G protein subunit gamma 2)
- GNG3 (G protein subunit gamma 3)
- GNG4 (G protein subunit gamma 4)
- GNG5 (G protein subunit gamma 5)
- GNG7 (G protein subunit gamma 7)
- GNG8 (G protein subunit gamma 8)
- GNGT1 (G protein subunit gamma transducin 1)
- GNGT2 (G protein subunit gamma transducin 2)
- MINDY4 (MINDY lysine 48 deubiquitinase 4)
- MYO5B (myosin VB)
- NLRP3 (NLR family pyrin domain containing 3)
- PRKACB (protein kinase cAMP-activated catalytic subunit beta)
- PRKACG (protein kinase cAMP-activated catalytic subunit gamma)
- PRKAR1A (protein kinase cAMP-dependent type I regulatory subunit alpha)
- PRKAR1B (protein kinase cAMP-dependent type I regulatory subunit beta)
- PRKAR2A (protein kinase cAMP-dependent type II regulatory subunit alpha)
- PRKAR2B (protein kinase cAMP-dependent type II regulatory subunit beta)
- PRKCA (protein kinase C alpha)
- RAB11A (RAB11A, member RAS oncogene family)
- RAB11FIP2 (RAB11 family interacting protein 2)

Gene set: Vasopressin Regulates Renal Water Homeostasis Via Aquaporins R-HSA-432040
